Organism: Homo sapiens
Source: Enrichr library Jensen DISEASES
Set type: genes associated with a disease
Resource: http://diseases.jensenlab.org/

Genes (122):
MTOR, MYO3A, CACNA1C, MED13, MUC17, PTEN, CUZD1, CTNNB1, VPS13B, SYNE1, F2RL2, TTN, DNAH11, PRPF8, CFAP44, CUL9, SLC2A5, ADAMTS18, TCF20, SRGAP3, KDM5C, USH2A, BRAF, TASOR2, LRP1B,
ANK2, LRRK2, ADAMTS10, PTPRZ1, PIP4K2A, AKAP13, VHL, RPS9, CHD7, LRP1, SYNE2, HSPG2, TET2, UTP25, NBPF10, RFX3, C22orf31, FBN2, NEXMIF, ZNF605, COL6A3, BIRC6, SERPINA10, KIF1B, UBR5,
MCCC2, ZNF462, CCKBR, FREM2, BAP1, PLEC, CNTNAP4, APC, KMT2D, MUC2, MYH2, OPRK1, RYR1, SLC11A2, XIRP2, MUC4, ZFYVE26, SMARCA4, MUC6, PCDH15, MUC16, HRNR, PBRM1, SETD2, GRIN2A,
VPS13C, KMT2A, MET, GPR158, HERC1, RNF213, NOS1, APOB, KIF6, RPL8, DNHD1, FLG2, NRXN1, DNAH10, ITPR2, CR1, LRP2, ARID1A, TDRD6, VCAN, GRIN2B, TP53, CSMD1, HMCN1, EYS,
SPTA1, FCRLA, BRINP3, PIK3CA, BCORL1, PKHD1L1, RANBP2, EP300, COL6A6, UBR4, ATM, DNAH5, FAT4, ZNF776, PCLO, PREX2, NALCN, MT-ND6, DOCK5, SI, CARD11, DST

Gene list: Large intestine cancer
